Intention Tremor
Homo sapiens, Harmonizome dataset DisGeNET Gene-Phenotype Associations

A type of kinetic tremor that occurs during target directed movement is called intention tremor. That is, an oscillatory cerebellar ataxia that tends to be absent when the limbs are inactive and during the first part of voluntary movement but worsening as the movement continues and greater precision is required (e.g., in touching a target such as the patient's nose or a physician's finger). (Human Phenotype Ontology, HP_0002080)

Link: https://www.disgenet.org/browser/0/1/0/C4551520
Set type: phenotype
Association: gene-phenotype associations curated from genetic association studies
Measurement: genetic association by data aggregation from genome-wide association and other genetic association studies

Genes (20):
PPP2R2B, CUL4B, MAOA, LY6E, ATXN2, PPP1R15B, PYROXD1, ABHD12, UBE3A, AFG3L2, MECP2, CACNA1A, FIG4, GJC2, FMR1, SCYL1, SLC6A17, XPNPEP3, ATXN3, ERCC8
